Compound: PF-06882961
Species: Homo sapiens
Database: Probes & Drugs

Targets (4):
- HTR1A (5-hydroxytryptamine receptor 1A): biochemical pActivity 5.62
- KCNH2 (potassium voltage-gated channel subfamily H member 2): inhibitor; biochemical pActivity 5.03
- GLP1R (glucagon like peptide 1 receptor): agonist; biochemical pActivity 7.04; cellular pActivity 7.7; drug target
- CYP2C8 (cytochrome P450 family 2 subfamily C member 8): biochemical pActivity 5.69
